Organism: Mus musculus
Source: Alliance of Genome Resources curated wild-type expression
Aspect: anatomical structure

Genes expressed here (6):
- Hoxa3 (homeobox A3): (TS13, RNA in situ) PMID:2904354
- Hoxa4 (homeobox A4): (TS17, RNA in situ) PMID:9272954
- Hoxb4 (homeobox B4): (TS17, immunohistochemistry) PMID:12736215; (TS17, RNA in situ) PMID:12736215
- Nav2 (neuron navigator 2): (TS15, RNA in situ) PMID:15158073
- Pax1 (paired box 1): (TS15, RNA in situ) PMID:7915533
- Prtg (protogenin): (TS13, RNA in situ) PMID:16881056

Structure: somite 08
Identifier: EMAPA:16188
Parent terms: is a trunk somite; part of trunk paraxial mesenchyme
